ZINC04457925
Homo sapiens, DSigDB

Evidence: kinase inhibitor profiling, Roche panel

Targets (2):
- IRAK1 (interleukin 1 receptor associated kinase 1): Ki 12.5893 nM
- DYRK1A (dual specificity tyrosine phosphorylation regulated kinase 1A): Ki 7.94328 nM
